# phosphatase complex

Organism: Homo sapiens
Source: Harmonizome dataset COMPARTMENTS Text-mining Protein Localization Evidence Scores
Set type: cellular component
Association: protein-cellular component associations from automated text-mining of biomedical literature
Measurement: association by text-mining

A protein complex which is capable of phosphatase activity. (Gene Ontology, GO_1903293)

Genes (88):
- PPP4C (protein phosphatase 4 catalytic subunit)
- PPP4R2 (protein phosphatase 4 regulatory subunit 2)
- MPRIP (myosin phosphatase Rho interacting protein)
- PPP4R3A (protein phosphatase 4 regulatory subunit 3A)
- PPP4R1 (protein phosphatase 4 regulatory subunit 1)
- PTPA (protein phosphatase 2 phosphatase activator)
- KSR2 (kinase suppressor of ras 2)
- PPP1CB (protein phosphatase 1 catalytic subunit beta)
- PPP1R12A (protein phosphatase 1 regulatory subunit 12A)
- TOX4 (TOX high mobility group box family member 4)
- FKBP1A (FKBP prolyl isomerase 1A)
- PPP1R12B (protein phosphatase 1 regulatory subunit 12B)
- MAP4K1 (mitogen-activated protein kinase kinase kinase kinase 1)
- PPP1R12C (protein phosphatase 1 regulatory subunit 12C)
- WDR82 (WD repeat domain 82)
- PPP4R3B (protein phosphatase 4 regulatory subunit 3B)
- SETD1B (SET domain containing 1B, histone lysine methyltransferase)
- CCDC6 (coiled-coil domain containing 6)
- BRSK1 (BR serine/threonine kinase 1)
- PPME1 (protein phosphatase methylesterase 1)
- FBXW8 (F-box and WD repeat domain containing 8)
- PPP2CA (protein phosphatase 2 catalytic subunit alpha)
- ZMYND10 (zinc finger MYND-type containing 10)
- PLK1 (polo like kinase 1)
- IRS4 (insulin receptor substrate 4)
- HDAC7 (histone deacetylase 7)
- CUL7 (cullin 7)
- MYL12A (myosin light chain 12A)
- TARP (TCR gamma alternate reading frame protein)
- GEMIN4 (gem nuclear organelle associated protein 4)
- MYO5C (myosin VC)
- PPP6C (protein phosphatase 6 catalytic subunit)
- PPP3CC (protein phosphatase 3 catalytic subunit gamma)
- ATR (ATR checkpoint kinase)
- CRTC2 (CREB regulated transcription coactivator 2)
- PPP5C (protein phosphatase 5 catalytic subunit)
- PPP2CB (protein phosphatase 2 catalytic subunit beta)
- RBM10 (RNA binding motif protein 10)
- MAF1 (MAF1 negative regulator of RNA polymerase III)
- OPTN (optineurin)
- PPP3CB (protein phosphatase 3 catalytic subunit beta)
- VRK1 (VRK serine/threonine kinase 1)
- PPEF1 (protein phosphatase with EF-hand domain 1)
- PPP3CA (protein phosphatase 3 catalytic subunit alpha)
- PPP1CC (protein phosphatase 1 catalytic subunit gamma)
- SNORA29 (small nucleolar RNA, H/ACA box 29)
- SETD1A (SET domain containing 1A, histone lysine methyltransferase)
- WNK4 (WNK lysine deficient protein kinase 4)
- HMOX2 (heme oxygenase 2)
- PDP1 (pyruvate dehydrogenase phosphatase catalytic subunit 1)
- DDX20 (DEAD-box helicase 20)
- PPP1CA (protein phosphatase 1 catalytic subunit alpha)
- HAP1 (huntingtin associated protein 1)
- PKD1P6 (polycystin 1, transient receptor potential channel interacting pseudogene 6)
- NDEL1 (nudE neurodevelopment protein 1 like 1)
- CYTH1 (cytohesin 1)
- CALM3 (calmodulin 3)
- CALM2 (calmodulin 2)
- CALM1 (calmodulin 1)
- ATM (ATM serine/threonine kinase)
- CLCA1 (chloride channel accessory 1)
- PLK2 (polo like kinase 2)
- SMAD5 (SMAD family member 5)
- JUN (Jun proto-oncogene, AP-1 transcription factor subunit)
- DNAJC5 (DnaJ heat shock protein family (Hsp40) member C5)
- FEN1 (flap structure-specific endonuclease 1)
- CDK1 (cyclin dependent kinase 1)
- MYLK (myosin light chain kinase)
- RAB8A (RAB8A, member RAS oncogene family)
- ADCYAP1 (adenylate cyclase activating polypeptide 1)
- ORAI1 (ORAI calcium release-activated calcium modulator 1)
- PPIA (peptidylprolyl isomerase A)
- HSF1 (heat shock transcription factor 1)
- PKD1 (polycystin 1, transient receptor potential channel interacting)
- STIM1 (stromal interaction molecule 1)
- NFAT5 (nuclear factor of activated T cells 5)
- PRNP (prion protein (Kanno blood group))
- H3-7 (H3.7 histone (putative))
- H3-3A (H3.3 histone A)
- H3-3B (H3.3 histone B)
- REN (renin)
- SMN2 (survival of motor neuron 2, centromeric)
- HDAC9 (histone deacetylase 9)
- MAPK8 (mitogen-activated protein kinase 8)
- HDAC3 (histone deacetylase 3)
- TRAF6 (TNF receptor associated factor 6)
- BANF1 (barrier to autointegration nuclear assembly factor 1)
- TXN (thioredoxin)
